Transcription factor: TCF3 (transcription factor 3) (part 2 of 4)
Species: Homo sapiens
Database: TFLink, small- and large-scale evidence

Targets, continued:
TMEM45A, AP4M1, IGLV8-61, BLOC1S5, KCP, MMGT1, DNAJB13, TLN1, STAMBPL1, SLC41A1, ITGAE, TSLIG3A, BDKRB2, ABAT, AKAP13, ZNF74, UBL7, ATP6V1C2, SP140, C12orf42, MAP4, PBXIP1, SIPA1L1, R3HDM1, GATA2,
RIMBP3, CPEB4, CPA1, PRKAG2, HAGH, ZFP28, RANBP3, ALG12, PPP1R3G, YIPF7, MTFMT, AAGAB, MAST1, HDHD3, ACAD9, THAP5, GLRB, OMG, METTL5, TPRG1L, ATG9A, ENKD1, TMEM120B, ECHDC2, FBXW11,
KIAA0319, TSC22D2, CHMP7, DDX50, RBKS, IQSEC1, IQCH, RPL3L, RTN3, GLMP, MATN2, PABPC4, F2R, FIP1L1, CDH5, KCNT1, VPS9D1, SDC3, H2AZ1, UBR7, PIGZ, YTHDC1, XAF1, ATRIP, OTUD1,
TAC4, IFNA2, TBX21, SOCS2, PXMP2, WARS1, ZNF721, DOCK4, NPM1, RAB37, CENPO, TBCD, IL27, NR4A1, CXXC5, YRDC, SPIN1, WDR83, SLC43A2, LAMP2, ITSN2, TARS1, MCOLN3, NCR3, SLC37A3,
C1orf122, ANAPC16, CEP152, RNASEK, ARHGAP4, GLB1, IL1RAP, ICAM4, HMGXB4, BIRC3, LCA5L, PPP1R7, SMTNL2, EFL1, C12orf43, APOLD1, IGHJ4, METTL13, BCL11A, TMEM52, ENPP7, TNFRSF21, BAALC, UBR2, TMEM150C,
SLC60A2, RECQL, YWHAQ, CSF1, STK24, RBPMS, SDHAF1, ZNHIT1, C2orf81, MRPL52, HSD17B6, NGLY1, SPRY4, TEX261, CDKL3, ONECUT3, LAMB3, SNX11, KLHDC4, PSMA2, MGP, GK, ERI3, SATB2, ZNF460,
TTLL6, RAB8B, TNFSF10, POLR3A, HMX2, NEDD4, FBXL20, DPT, ACVR1, SLIT2, WDR91, TNF, MARK3, SZRD1, ADAMTSL2, SEMA4C, CXCR1, FAM32A, KIAA1191, IKZF3, NOP10, F5, USP10, ATF7, HSF2,
P4HB, BRD10, PPP1R3E, ANKRD37, RILPL1, C12orf76, FCER1G, RRP9, GSDMC, SLC71A1, JKAMP, TRIM66, SPATA24, MAP4K3, SLC31A2, IST1, SIGIRR, FFAR1, CBR4, STAT1, OXTR, ATOSB, RPP14, TPD52L1, ANKRD49,
DYRK1B, COMMD8, TTC4, RPS15A, BFSP1, TRAJ27, RRP12, MEGF11, CACUL1, NMT2, STK4, FAAP20, IGLV3-21, SEMA5B, MXRA7, C1D, PRKAG1, TRIM14, IGHV3-21, ARFGAP1, PLOD1, STARD5, MROH8, TAF11, MACF1,
TRAPPC1, YIF1B, CSAD, KCNJ4, C6orf120, P4HA2, ABHD15, CEP290, CILP, CLASP2, BORCS5, IFIH1, CHST14, WDPCP, PIGM, ZNF205, SPATA6, AOAH, ADCY5, TCTN3, MPPE1, ZNF644, MIF4GD, GLI1, CREM,
ENHO, IMPA2, TTBK1, DCAF12, HARBI1, PBX4, EBNA1BP2, SLAMF1, FPGT, CASP10, DBNDD2, RCAN1, DUSP6, THAP2, ACBD6, RNFT2, GABARAPL1, MS4A4A, TAF6L, LY86, BMS1, DGKZ, VWA5B2, TASP1, ABI1,
ARID5A, ERICH5, RNF151, LRP12, POLR2K, TMEM198, GDF1, NUP50, NARF, STK10, UBE2A, NRSN2, CSGALNACT1, ABCD1, CREG2, DAZAP1, DNAAF4, SH3RF1, IER5L, SPATA31G1, NUGGC, USP54, FRAT2, BLOC1S1, MDH2,
LAPTM4B, AFF1, CD79A, TRGJP2, MMADHC, BCAP29, FOXA1, ABHD17A, MASP2, ZHX2, DUSP14, P2RX3, ZNF544, TTC1, SLC4A5, RAB33A, COX5A, CALHM1, TRAJ24, EIF1AD, MTFR1, SUMF1, CRY1, TPD52, MKNK2,
RAD52, GSK3A, DEF8, ZSWIM2, TOMM40, ATG4B, BAHCC1, MARCHF3, SYTL1, LDLRAP1, ZNF227, CENPS, NID2, LYSMD3, MLF2, BABAM1, AKR1D1, MBNL3, PRAP1, STK38, PDHB, GRM8, ALKBH5, NRIP3, SLCO2B1,
PIDD1, SURF1, RBM3, MT-ND4, ZNF3, LMNB1, SHCBP1, CEP19, PRPF31, ATF4, KLF16, COX7A2L, CKS1B, YES1, IRX5, SCEL, SGO1, TRPV1, CPN2, ARHGAP44, UCMA, ESPL1, STK11IP, CFAP96, ACTRT3,
RASGRP1, EXTL1, LMNA, PHACTR4, SCD, CLDN12, RIDA, CCN1, PCMTD1, PCGF2, KIF16B, KIZ, SIPA1L3, WASHC2A, CD27, DCPH1, BCLAF1, MAPK4, LYST, CORO7-PAM16, ZNF580, PRTFDC1, IQGAP2, UBA7, C17orf107,
MDM2, RIOK2, ELP2, CR1, ABT1, SETD7, SESTD1, SNAPC2, ADAMTSL5, UMPS, NRAS, PANK2, ZNF385A, OST4, NFATC2, FHIP1A, GORASP2, OGG1, ZNF512B, RAB17, LHB, TAX1BP1, ENC1, KDELR1, MOK,
CD200R1, ATP6V1C1, SH2D3A, ARHGAP20, ZAR1L, TRAM2, GAS1, FAM8A1, CRYM, P2RY6, C11orf96, TIMM17B, CPT1B, LRWD1, ZNF550, EFNA5, SMC2, SPG11, CCNQ, H6PD, GNMT, SNX3, PEX2, XPO6, POFUT4,
ZNF875, SEC23B, C16orf89, MYADM, FANCA, LMTK3, SBF2, LAMC1, SPIN2B, CNGA4, FABP5, EEF1A2, CDYL, ANLN, ACTMAP, PCBP3, MRPS14, WDR77, SNN, DENND6B, TMEM158, RTN2, PCDH1, MGME1, KCNAB3,
GPATCH3, STRA6, MED20, MEGF9, PLEC, NLGN2, REPIN1, MRPL42, ZNF579, MMP11, LASP1, INAFM2, EIF2S1, CDC123, DLX5, PTPRE, ZNF142, SELENOK, AHRR, IGHV1-3, KCNK5, FUS, PEAR1, PPP1R3F, LIMK2,
MRPL53, CRMP1, RYK, RPS6KL1, LOC441493, ZSCAN25, HECTD2, FAM221B, SMCHD1, MIEF1, EIF4EBP2, SHFL, ERRFI1, CTBP2, POU5F1, UBXN4, AKIP1, SLC16A14, GJB6, HADH, SPN, DHX37, PALD1, C3orf38, NOX5,
POM121, FAS, ANAPC1, EGR4, RPN2, PLAAT4, PDIA2, MON1B, RAD9A, BAG5, CRYBB1, RMI1, RBBP8, EFNA4, DPY19L4, RPL7A, MDFIC, ZNF675, WDCP, MUL1, IKZF4, CIAPIN1, PROSER3, NRDE2, TMEM51,
ZBTB35, DNAAF10, DNAJC27, VEZF1, PLEKHA6, ALDH1L2, CPLANE2, CXCL12, ADGRG2, ITFG1, HPS1, DMAP1, TRNAU1AP, SLC25A25, FAF2, CFLAR, CHAMP1, BKGD, NONO, MXD4, PLPP5, PEDS1-UBE2V1, POLR2J, PDCD2, BRD4,
CDC40, TRBJ2-4, GNB4, ADGRE3, TAPBPL, MRTFB, CCDC71, CDK6, XDH, SIRPG, ZNF672, TYMP, RAB12, NPNT, BRPF1, ATG10, PEX12, GIGYF1, SLC6A6, LRP10, FHL2, ADGRE2, NIN, ALDH3A1, MAP2K4,
AHSA1, AP1S2, IL6R, TRIM65, TEX52, PHGR1, WDR54, MPV17L2, MKI67, C8orf76, CEND1, CFAP46, CHD4, MIB1, ITM2B, BEND6, PRNP, EPN1, SSR1, STRADB, MAP3K3, RFXAP, SLX4, CHI3L2, SLC27A3,
NPFFR1, ZNF653, CFAP74, AXDND1, STAB1, ACADSB, TBC1D24, AAMDC, ASAP3, PPP3CA, RAMP2, CFAP276, UTP3, CFAP161, TRUB2, APLF, FAM120B, DMGDH, ARL5C, TINAGL1, ANKAR, IGHV4-30-2, EPHB2, EIF3J, JAG2,
KLRK1, TTPA, GPR65, KIAA0408, CYP39A1, DLX4, OGFOD3, SHISA2, RGMA, CIZ1, CCNB3, SORBS2, TCF24, KCNH8, HOMER3, NRG2, PI16, RIN3, RPL36AL, GTSF1, RASA3, PRKCA, GDPD3, RBM26, TASL,
MEX3D, GNGT2, ZNF878, CPE, LGALSL, TSPAN31, RHOH, BRD7, ZNF221, OSBPL5, ATP6V1B2, CRIPAK, SPARC, CFAP61, NDUFB11, TECPR2, TCF3, TUBA1C, NFATC3, SAMD4A, RPAIN, COQ3, PECAM1, ZCRB1, PPTC7,
PIM1, FAM78A, VPS53, BRICD5, PHF2, PLAC8, RUFY2, H2BC14, NRBP1, R3HDM4, COQ7, RIBC1, MTRR, NAA35, CCNE1, PRDM4, SLC60A1, SNX27, ANAPC7, THRA, EHHADH, CD300A, PRKCB, PPIL6, MYL4,
GFM1, MOB1A, APPL2, SSMEM1, FGF13, PSKH1, STUM, MRPS16, A2M, IGF1, DHRS4L2, CDKN2C, ADGRG7, FBLN7, CLEC12A, ATE1, PPM1A, SMC1A, IGHV7-81, VASP, ADGRF1, CNTD1, CASP9, TRAJ12, FBXW8,
WDR41, DPCD, UBE2F, CREB3, TRAF6, LOC440313, PRP4K, NAA80, UBE2V2, MYO5C, ABHD11, PPA1, SLC27A2, TMEM186, RNF14, ERGIC3, DXO, STX11, GRAMD1B, CSNK1E, ZNF532, IL18R1, CD248, PRICKLE3, ZDHHC9,
APMAP, ZNF865, RIGI, RELL2, SDHAF3, MRPL1, CHST2, USP39, TMT1A, CRISPLD1, CGRRF1, ENDOV, ORMDL3, HMGN4, INAFM1, NLRP2, TRDV2, METRNL, TLR9, CAMSAP1, MAGEH1, LRTOMT, TRBJ2-2, NOL9, IRF2BP2,
GNPAT, UQCC2, PIF1, DRC3, PIAS3, CIAO1, CELSR3, SPPL2B, TUBGCP4, HYAL3, GCLC, POGLUT1, DOLK, ACSL5, MEAF6, MLH1, METTL3, ZFP69B, UBE2J2, SIRT2, WDR90, PDLIM5, NCBP2, DGKA, ACAT2,
PLBD1, SNAP47, UMODL1, ACOT2, DPP6, ZNF280B, CUTA, MACROH2A1, EXOC1, TES, NAE1, ZNF84, SOAT2, RPH3AL, UBR4, DUSP5, H2AC20, NBAS, ST3GAL3, TMBIM4, ATAD3A, ADM5, S100PBP, RSL24D1, ENPP5,
ZNF410, PSMD11, PTGIR, PIK3CA, RCOR2, DDIT4, APBA3, ELP6, NDE1, SDF2L1, SAR1B, MYEOV, CHDH, CAB39, IP6K1, OTUD5, GGPS1, ERG28, FADS6, RANBP10, ZSWIM3, RRAGC, EFCAB13, EIF2B1, FADS3,
ABCC1, AADAT, ADI1, ZP3, HDAC6, ATP6V1G2-DDX39B, ITGA2B, RSPH1, DNAH2, LPCAT4, NPLOC4, TBC1D13, RANBP17, TTC5, ZWILCH, SLC26A11, TPR, EPHA1, FOLH1, TMCO6, AGBL3, RAB4B, ATR, SPATA18, PCLO,
ZNF805, CEP104, AMT, SLC25A5, FSCN1, DSC2, AUP1, CCDC121, MRE11, LRGUK, IGF2BP3, BOD1L1, PRDM16, SNX31, MYO10, ZFP62, TRBV29-1, CCDC166, TRIM36, FZD3, RNF169, ADAM10, THOP1, RFXANK, LIPA,
CRCP, RAB32, DDX5, CHKB, ACO2, TREML1, NUDT4B, GNB1L, PSMD8, E2F3, CCDC159, PNMA1, RTN4R, GNAQ, TTYH1, TIPARP, ST3GAL2, EIF4E2, ASTL, ZNF148, NADSYN1, GDAP2, FAM91A1, BTBD7, IL7R,
FNDC8, ADGRD2, UXS1, ERI1, SMYD4, CCL27, LSM14B, GDPD1, SCP2, ARHGAP25, WWC1, PLEKHA8, DRC8, SF1, CCDC13, CHCHD3, TMEM242, CDCA5, FBXL12, POGZ, ARPC4, RCHY1, UBE2J1, EVI2A, PIGG,
NINL, SF3B1, QARS1, ZNF654, RASAL2, PNO1, CYP1A1, ADGRA3, ARHGEF7, SAFB2, FLNB, CRB2, STRN4, TRBV13, ACBD5, ZNF76, TATDN3, CARNMT1, INO80D, CXXC4, RWDD2B, ADAMTS17, RBM4B, CREB3L4, RHOV,
MORN1, MISP3, HIPK2, BMP1, SNRPA, NEXN, ZNF605, ZBTB4, PLEKHM2, SUV39H1, MAGEE1, IL12RB1, CCDC127, SMARCC1, NEK7, COQ2, RUNDC1, SLC25A35, PYROXD1, FAM124A, SEC23A, BCL2L2, PDCD4, PARP10, RPGRIP1,
ELL, APBB2, CDK5RAP2, RNF44, TMEM273, GRHL3, PPT2, MRPL57, TESC, CDCA3, ZNF655, CEBPA, RPS6KA6, SDR39U1, ZNF362, ZBTB40, CD244, PARK7, CD52, PRUNE2, CRY2, NBPF12, TXNL4A, SCNN1A, CLDN2,
ZNF160, ZNF19, LRP2BP, TMEM245, HERC1, PEX11G, DAD1, ESRP1, ADGRA2, GTPBP6, LINC02898, NT5C2, ZFYVE26, DNAJC25, SLC25A3, DOCK8, DHRS12, CDKN1A, TUBG1, LRRC36, NADK2, CALCOCO2, EMCN, RTN4RL2, ESRRA,
ANXA5, EFCAB6, FXYD5, GGN, DNAAF5, NKAIN2, CD226, TIMP1, SCARA5, KAT2A, C2CD3, RSKR, TNFSF9, HSPA4L, RAD51AP1, RSBN1, ATP5MC1, ALG1, LRPPRC, GTPBP2, KLC2, TAF3, SGTA, UBE2L6, SLFNL1,
NDUFS8, ZNF705EP, KCTD12, COL16A1, ATP5F1E, MBOAT2, AMIGO1, CD177, NEK8, CHRNA1, SCYGR10, PLA2G2C, QSOX1, FAM170B, RAB11FIP3, COQ8B, TSPAN15, KDM8, YTHDF1, CFAP184, SH3BP2, ANKRD46, LAMTOR4, ZYG11A, ATG5,
KRCC1, KRR1, CALHM2, UBP1, PLCB1, CDH26, APOM, WWOX, LKAAEAR1, PUS7, LARP7, CAPG, CLEC7A, ABLIM2, GALR2, RFC1, SDSL, BSCL2, PEX14, ZNF704, ANAPC4, LRRK1, PPARA, RTBDN, RIMBP2,
MICOS10, KYAT1, UBAC2, PARS2, RASSF1, FGD4, IGHA1, RRAS, ZNF395, KPNA6, MYO1C, UPK3B, ZKSCAN8, CDV3, CHKB-CPT1B, CD80, TGS1, EEF1AKMT4, AMFR, SLC5A2, WDR45B, NXPH1, ZNF182, GTF2A2, SNAPC3,
ACSS3, SH2B3, BOP1, PTGES3, TRAJ45, GTPBP3, SLC25A17, ZFHX3, MACROD1, MRPL45, PBRM1, MARK2, MCOLN1, STMN1, TIMP2, IMPACT, INSRR, GET3, ZNF511, LEPROTL1, CYB5R5, RPP40, FOSL1, BMAL1, CIAO2A,
SLC26A4, AIF1L, DTD2, R3HDML, GPRC5A, FBXL3, CXCR2, PACS2, NAA60, OSER1, GNB2, WWP2, TMEM106B, DPP7, METTL4, TUBB, EVA1B, ZMYND15, ANKRD35, FYCO1, FBXO36, DHTKD1, ATXN3, ARHGAP17, MAGI3,
FAHD2B, XKR4, PPP2R5D, DHCR7, PDZRN3, ARL4A, STX16, WDR27, PTP4A1, MRPL32, TSSC4, KRT8, PANK1, ARMC3, GLT8D2, PLSCR1, CARINH, NADK, ARFGAP3, TSC22D4, PCYOX1, CARD11, LAMP1, TEC, YOD1,
ALG14, JTB, TPCN1, RETREG1, PLPP1, SLC18A3, METAP1D, CDNF, ANO6, SPEF2, ODC1, OTUD3, UQCR11, AFF3, TANGO6, KAT14, ZNF831, STXBP1, TRIM3, VPS26A, C19orf12, MSLNL, PSMD13, SERP1, TOMM34,
CIDEC, CAVIN2, RPS17, SHPK, ACYP1, HELQ, NKD2, PFKL, PEX13, CCDC146, GNB3, SRSF7, E2F1, NR3C1, KATNB1, POLQ, PPIP5K2, FKBP3, SNX18, MYO1F, SND1, GARIN5A, CDKN3, MRPL55, STX1A,
TEX264, HSPA9, FTH1, PLA2G6, NIPAL3, CYSTM1, MPST, MYO5A, TSC2, SPAG16, ZDHHC6, ZNF764, TMEM43, PDGFB, BTBD19, ADAMTS2, TMEM68, MPHOSPH9, RASL11A, ATP8B2, CBLN3, SLC38A1, ZBTB34, EIF4ENIF1, SMG6,
BUD31, TIFAB, KIF1B, ASRGL1, CWC15, FOXJ2, C4orf36, FAM178B, REXO5, GNAI3, SEC61A1, CIAO3, MVK, EREG, ELFN2, HACD1, CDK1, GATB, SPDYC, DYSF, SNIP1, TRIM34, CYTIP, DCTPP1, FOXC1,
RFT1, C11orf71, MARK1, ABCA4, EPN3, SH3GL2, AEBP2, POLA1, PSMD12, WDFY3, HHATL, PANO1, TMPRSS15, WASHC2C, ABCD3, U2AF2, ODF2L, SLC9A3, EIF4EBP1, LMAN1L, FBF1, PTGS2, NBL1, PHF5A, ZNF7,
CD47, PIMREG, SHISA4, GCAT, CCDC163, ARK2N, SMKR1, TET2, CD96, SPRTN, DOK7, NF2, ATP5F1B, SLC35C1, NFKBIB, MOSPD3, STX6, IPO8, CLUH, CDK17, FZD4, KCTD9, RABGEF1, ANKRD36C, CLNS1A,
TAS1R3, LGALS9C, DENND1B, BRD3, WHR1, ALOXE3, PLXDC1, SIGLEC1, MUC6, MBD5, NUP62, UBE2S, ZNF35, GPC1, SLC25A18, NAGPA, C9orf85, IFT27, RAD51C, SPATA32, CAMP, TMEM87B, FERMT1, LMAN1, RLIG1,
CWF19L1, CFAP251, SPC24, DDAH1, SRFBP1, DPH7, SRPRA, IRF4, SPCS2, DCAF8, LPAR2, TMEM210, SIAH1, TLCD1, CLDN4, BMPR1A, UBE2W, WEE1, COMT, HSD11B1L, SLC37A1, MAPRE2, CALCB, BTBD1, FAM240C,
P2RX7, EDN1, REM1, SF3A1, CDK9, CREB3L1, FNBP1, PROP1, XPO5, ZDHHC23, ZDHHC2, VPS37B, KARS1, NCOA3, INCENP, WRNIP1, ZNF598, ATF5, ZNF77, ARMC10, DPH1, BEND3, FOS, ASB2, EEF2K,
SRA1, MICALL1, MRPL9, USP13, DPM1, TSNAX-DISC1, COX6A1, MYG1, CCDC171, RNF214, ZNF30, PDS5B, STMND1, B4GALT1, CARM1, SAMD13, PLAGL2, RP2, NEURL1, RRP1, FBXO24, RHOBTB3, RAB11FIP5, ASB10, NHLRC1,
MED13L, TUBB6, KPNA3, MAEA, RPGRIP1L, MIER1, VSIG8, SNAPC5, PRCC, ITPRIPL2, SIRAL2, RPL23, DEUP1, ETS2, JRKL, FASTKD2, HSPA4, ATAT1, YLPM1, TMEM160, CHMP2B, FBXL2, UBE2D4, SLC44A1, PRMT3,
SYCE3, LRRN2, GPI, RAP2C, MYB, LBH, HNRNPA3, IRS1, SHROOM3, AK7, SLC67A1, TRIM56, FZD8, DRC10, GAPDHS, THAP12, NALF2, KMT2E, ZKSCAN1, CD53, ZNF414, IGKC, TRGV1, TADA1, GPN1,
TFCP2L1, ARHGEF38, ZNF664, N4BP2, DOC2B, RGS10, METTL16, ZNF207, RRBP1, NTRK1, TMEM123, CRBN, H1-5, RAB30, TBKBP1, PRKCQ, OGFOD2, THRAP3, DSG2, TRAIP, SLC22A5, ACTR10, OSTM1, XRN1, TSPAN32,
SYTL3, SELENOS, HOXB5, ATP13A1, SLC45A2, ZNF691, UACA, HSD11B1, PTGES2, TRAPPC14, GOLGB1, ZNF530, UBIAD1, IFIT5, METTL15, IFNGR1, EOMES, SPMIP6, UFL1, ATG9B, RAB5C, SLC25A16, UXT, MDM4, LHFPL6,
MAGOHB, SEMA3B, CLBA1, R3HCC1L, ARHGAP30, ANKRD13C-DT, COLGALT2, CSKMT, FGF22, NCKAP1L, ZNF581, TSKU, GDF2, CEP55, MAML3, NRF1, PPBP, UQCRC2, PRKACB, STARD9, ANKRD62, CDON, KANK2, IKBKE, ADGRB2,
GCNT1, LAMTOR5, FUT8, CHLSN, IGLV4-60, GLRX2, RAD51AP2, IL3, TMEM121B, CNST, SLC35A1, TMEM117, NUP155, RAD9B, SLC35B3, DUSP4, AIF1, PHC2, BMP6, FBXO42, KDM6A, NEK4, FGFRL1, DDX25, KIF26B,
CCDC90B, PSMA4, MDC1, PBX2, TM2D2, GTF2A1, IGSF23, CIROZ, TP53RK, IER3, SUFU, INTS6L, SPG7, SLC17A5, EVPLL, FAXC, FARP2, MUC4, HYPK, USP43, COG3, DIAPH2, NIPSNAP2, TBXA2R, ERBIN,
NDRG2, GPX5, TLE2, IGKV2D-28, UPK2, CLUL1, LILRA2, SF3B4, C12orf57, NXPE3, MS4A15, MYORG, PDGFD, OSM, C6orf62, GBA2, DMPK, PNPO, TSGA10, DACT3, RHEX, LOXL2, SLC25A45, ZNF619, ADA,
FAM9C, DDX31, DR1, MORC2, OLA1, ARHGDIB, MAU2, PPP1R3C, CNTROB, BBS12, NR1I2, NLRP1, CALR, GMEB2, LAMTOR1, CITED4, ST6GAL1, MSMO1, ZNF880, EXD1, GPR141, ASMTL, PTPRU, MRPL58, LARS2,
INTS11, NOP9, LGR6, SLK, SNRNP35, MATR3, MYL5, FAM13A, LDLRAD4, GOLT1A, NFKBID, SEC62, SLC2A8, MTR, CEP350, EFR3A, DROSHA, NGRN, FBXO4, SNX21, UBE2I, RPS23, YY1AP1, FAM107B, PRDM8,
APOBEC3C, CANT1, SEPSECS, ALDH4A1, PATL1, DAGLA, WDR7, CBX4, MADD, ADNP2, CNDP2, PPIC, EHBP1L1, CERS2, CIMAP1B, ACBD3, AP5S1, SPACA6, ZNF513, SAXO1, KHK, SH3GL1, ASDURF, POLI, LRRC3,
KDM1B, SKIL, PTGES, SSR4, AIRIM, GTF3C3, STAP2, ZNF696, SNX22, SCARB1, ZNF213, AGK, BORCS7, KLHL42, SLC25A11, GEMIN4, SMARCD1, CTNND1, DSCAML1, MYDGF, UPB1, COMMD3-BMI1, KRTAP5-9, KLF13, JAZF1,
IQGAP3, CALM1, CD28, BCL9L, PLK3, PITPNC1, COP1, LHX4, SPIRE2, THADA, PWWP2A, MSRA, FAM53B, MRPS9, SLC16A13, YKT6, ST14, YTHDF3, TKT, MMP16, ELMOD3, TMOD3, IQCK, AMD1, DPYSL2,
IRF5, CAPN1, ZFP64, ADGRG1, CLCN6, SLC39A7, SCIN, SRSF5, TERF2, WDR46, ZNF558, ZNF516, DGUOK, SUPT6H, PGD, GOLM2, TBC1D9B, LAP3, TCAIM, PNPLA1, ARL5B, NBEA, GGA3, YEATS4, RPS27A,
GNPTAB, KIF22, ITIH4, EOLA1, ST6GALNAC3, BTG3, PAF1, MRAP2, PBX3, COL11A2, BRSK1, PCNX2, TRAJ57, TKTL1, ASH2L, CYB561, CA2, SMU1, SLC71A2, CCDC137, NEIL3, CARD19, GRN, LATS1, SETD2,
MIOS, H2AC14, ZSCAN32, TAF2, ADAM33, NME4, SEMA4A, PERCC1, UBL4A, ZNF788P, GPAM, MON2, RAB31, C2orf92, TMEM267, MPC1L, FCHSD1, ANAPC11, MARCHF9, TRIM44, RAB11FIP2, GTF2H4, NDST1, TMEM256-PLSCR3, NAA40,
FCHSD2, XKR5, ZNF117, HIGD2A, ZPBP2, DNAJC8, ABRAXAS1, POU2F3, SYPL1, EEF1AKMT1, PNMT, EIF2D, ETNK1, GTF2B, ORAI3, ZMAT3, BLMH, PSORS1C1, VPS51, GLB1L, DBP, SGCB, SPRED1, IGHV2-70, RETSAT,
MYO5B, IL6, CIITA, RBFA, E2F5, DNAAF11, SNAI1, RPL35A, ANXA6, ADCY4, TRMT2A, CDK4, ZMYND11, ZFAND2A, BIN3, UBE2N, FSIP2, NRROS, MCEE, AGTRAP, RAD18, PYY, DHX8, RALGAPB, STYXL1,
VWCE, LRRC3C, RASL11B, COPS7B, COL4A6, SKP2, NELFE, TMEM120A, TMEM131, CES5A, EVI5, IFRD2, CFAP97D1, RAB3IP, DNAJA3, TRIM41, TSHZ1, RUBCNL, PMS1, IL12A, GLTP, CCDC191, SUGT1, ERBB2, ZNF556,
TRIM22, PCDHB9, NLRP4, WWTR1, TMEM248, ALDH3A2, CFAP126, NEDD9, B3GAT1, FBXO43, POP4, PGAP1, XPNPEP3, WNT7B, APOC2, ANGEL2, CARMIL1, GMPPA, PTPN12, TEP1, POLR2I, TRIM24, CACTIN, ATP10D, MSL2,
SNRPB2, GPX4, ZSCAN16, ZNF276, HOOK1, MAGED1, RNF183, AAK1, MAF, DDX41, C15orf61, BIN1, TNFRSF11A, HTD2, PPIL3, PIN1, CEP76, NRN1L, GIGYF2, GGCT, B3GNT9, FAM193B, C10orf67, TTYH2, CABP4,
EXOC3L4, MLLT1, BANP, AMMECR1L, CTSO, DCP1B, SHLD2, RANBP2, PIAS2, MGAT5B, RPA2, UNC50, TRIP10, LRP2, ATG4D, UQCR10, GIPC2, SRRM5, RGS20, MGRN1, DECR1, TM7SF2, NOD1, PWWP3A, TM9SF3,
FUOM, HAUS5, S100A4, BRME1, HACE1, MELTF, OCIAD1, PRPF40B, CCER2, PRKCI, GOLGA4, RAB9A, ERCC8, AKAP8, PAQR8, ADAM32, ZNF487, PMM1, MOAP1, PERM1, PDE1B, UVSSA, SDHA, GOLPH3, TOMM20L,
ACE, SLC20A2, CALHM6, COL4A4, METTL26, PTPRG, BNIP5, SCML1, XRRA1, CBX2, CDCA4, RPS9, IPO5, GATAD1, ZNF317, CDS1, IFT25, ERCC5, CCDC85C, ZC3H7B, UBA1, COG2, AMDHD1, PLK2, PTS,
COPB2, LRTM1, CDO1, ZFYVE1, IL15, FNDC11, SLC35E3, ARK2C, PTK2B, GJC3, TRAJ41, CD33, PUF60, ZC3H13, USP9X, PRELID3B, FTL, YBX1, ZNF521, TMEM63C, AFG1L, C1orf174, RDH11, MAP3K4, JPT2,
C19orf81, NSMCE3, AGRN, ZNF518A, SYT1, CYS1, ZNF778, ZFC3H1, PPP6C, PLEKHG2, MICALL2, LZIC, NBDY, TMED10, MAMDC4, MAP3K7CL, PXMP4, GAS2, MCUB, KIF27, SH3GLB2, UQCRC1, TRAPPC12, LRP11, RNF40,
PLD1, ISG15, CPNE2, ELOVL7, IFNGR2, CTTN, TRIM38, ZBTB39, TOP2B, KCTD2, PLA2G4B, ANKRD65, HMGN3, LRRC42, POLR2E, NAXE, SINHCAF, MIER3, CERT1, SHROOM4, FGFBP3, FAM53A, ZNF573, TMEM255B, ZNF589,
ABHD8, WDR45, MPP7, TSTD3P, WWP1, SARS2, TUBGCP2, GTF2IRD1, MAP7D2, EPRS1, COQ5, TTLL13, KCNH4, DUS1L, MOCS2, ILK, DACT1, GSX2, ISLR2, PLEK2, RIPK3, TCTN1, GLRX5, KCNB2, SLC2A12,
AKAP19, USP6NL, ZNF567, CAT, HUWE1, CAMK2G, CAPN3, ATPAF2, SPNS3, FNIP1, CYTH1, SLC2A1, LARS1, CENPF, EIF3B, LRRC37A, SAMD15, XYLT1, FEZ2, ZNF8, SOD1, SYP, MED25, CRTAP, LIN52,
DNM1L, ABHD10, TPP1, HACD2, SLC50A1, LMLN, ADGRF3, POLE4, CCDC6, PLAUR, PNMA8C, TMED5, ACOX3, GTF2F2, EPHX2, PHLDA1, GORAB, EPB41L3, MSRB2, RNF220, LTO1, CDCA8, LYPD8, TOMM22, PYCR1,
TANK, MLX, ZDHHC5, SLC9D1, MT-ND1, RCL1, RASAL1, ANTXR2, FHOD1, NCOA5, SASH3, PBLD, MIS12, ATMIN, CNTNAP1, ACTR3B, IL18RAP, SERINC1, TXLNG, FDFT1, GUCD1, CHRNA4, IVNS1ABP, MYCBP, DCBLD1,
ZIK1, HDDC3, MTX2, CYBRD1, PTH2R, ZC2HC1C, PTPMT1, ALDH2, PLEKHG5, COQ6, FGGY, TMEM64, HEXIM1, ARPC4-TTLL3, RIC8B, DTX3L, FAM161B, MED26, MRTFA, NAGLU, MOCOS, PTPRJ, PGM2L1, IMPA1, UPF2,
NT5C3B, DIP2C, CCDC62, EPB41, SUGP2, CENPL, PSMA5, WWC3, HAS3, PRKRA, ITPRID2, CKAP4, MRGPRG, PFN4, KIAA0930, LINS1, GIMAP1-GIMAP5, OR5A2, NEK6, GAL3ST2, HNRNPL, USP14, EXD3, INTS14, RHOG,
HMMR, PRDM15, ZNF740, PIGH, PKNOX1, NRL, FGR, GSE1, SNRNP25, KLF11, CIMAP1D, LRCH1, HOXD8, TRAJ6, PTPDC1, UBL3, TUT7, TCL1A, CCNK, MS4A1, MYL12B, STING1, RNF2, PAPOLG, CCDC86,
ZBTB48, NR2C1, CMTM2, COA5, CPNE7, GALNT6, C1GALT1C1L, TUBD1, IL18BP, MRPS23, NPM3, XKR9, TIMM8A, ABCF3, ZBTB2, APOO, LILRA4, TIPRL, PLCXD1, MEIOB, NCMAP, AUTS2, C2CD4C, KMT5B, FANCL,
PLXNC1, REPS1, TIMM10B, KIAA2013, THEMIS, AANAT, ALDH3B2, KMO, SCFD1, MLXIP, POLE2, CCDC43, AGO2, CITED2, EXOSC8, API5, ACY3, DGCR2, SPATA2L, FXYD3, STK11, PBK, RPS6KC1, WNT5B, CETN2,
TRIOBP, YPEL5, PPM1G, HRH2, VPS36, NIPBL, ABCD2, FICD, TUBGCP5, MEAK7, TGIF2, ACKR2, TMEM126A, MRPL4, BRAP, DCLRE1C, DPY30, CENPH, CASP7, CDH3, GMDS, STUB1, TAOK1, NIPAL1, PCNT,
EXTL3, KCTD7, ZBTB49, RAB6A, CA11, ERP29, PTGDR, SLC25A39, GNS, NUCB2, EML2, AGO3, BAD, PADI2, CREBL2, GRIN1, KAT6A, SGK3, TNFRSF8, POLR2H, TIE1, RNF186, XPA, LMBR1L, ZCCHC12,
TRMT11, MYOCD, NDUFA5, LRCH4, CCDC148, PALM2AKAP2, LRRC17, FAIM2, GPT, TSLIG2, CCDC32, TRMT5, PGLS, TAP2, ANKS1A, ZG16B, TNNC1, ANG, CARMIL2, CSE1L, OSBPL6, SNTB2, CENPB, DIMT1, GDPD4,
STYK1, DAP3, TMEM39A, B3GALNT1, SYT11, JADE3, PLCG1, SRGN, MAPK12, PPM1D, HID1, PPP2R5B, RNF170, PDE4A, DICER1, LRRC1, AP3S1, TMEM44, SFT2D1, PIP5K1B, TMEM187, SECISBP2, INSL6, PPP1R37, CEMP1,
ANKRD16, STYXL2, FKBP7, BCL3, PDE8A, CDH15, VPS8, NAGA, GSK3B, NPDC1, GTPBP4, RBIS, BRIP1, RNF225, KCNQ2, CHRDL1, TSPAN12, POLR1A, TIMM10, MMP14, MT-ATP8, NUS1, ZNF444, SMPD4, METAP1,
MTA3, MNS1, GSDMD, MST1R, ECE2, SNX20, AKAP8L, GTF2E1, LRRC70, ITGB4, CDK11A, FKBP8, TTLL3, PDCD11, IKBKG, ESAM, EFNB1, NMRK1, NIPA2, TSSK6, IGKV4-1, CCDC7, HS3ST1, WTIP, VCP,
EPS15, POC1B-GALNT4, TEX14, EFNA3, FH, EIF2B4, SDR42E1, AKAP6, PPOX, ARHGAP1, AK2, ADAMTS15, ODAD4, DENND4C, PDE6D, ATXN7L3B, SFXN3, NDUFV3, SPDL1, PXN, ATP5MC2, AQP3, TTC38, MARCHF5, ATPSCKMT,
ZFAND1, MAST4, ST3GAL5, TNFSF4, UBE2D1, RBCK1, PPME1, PIEZO2, IGLJ3, ZMAT5, EIF4EBP3, IFI44, KRTCAP2, C1QA, HBS1L, PPP6R3, TMEM53, XKR8, RSRC1, CHAD, TNFRSF9, NXT1, LONRF3, RPL30, HNRNPU,
ZNF446, SCYL2, POPDC1, MKNK1, OCLN, PSME3IP1, CD8A, RNF13, ADGRL1, KAZALD1, ORAI1, MXD1, MEF2C, ZBED8L, GJC1, ALG1L2, TTC33, TFCP2, PSMD5, TPMT, THTPA, RXRA, RNF215, OTOP2, RASGRP4,
ZNF320, BPHL, BCL2L13, LPXN, ADAP1, ZSCAN12, GPATCH8, PRKAR2A, JMJD7, FAR2, MTUS1, TMEM92, NUP153, TBL3, NDOR1, MTMR3, FAM174C, RPL29, GTF3C2, CHD1, TMCO1, LPP, CELF2, PFDN5, AREL1,
TAB1, SLC35F2, DDRGK1, C2orf68, ANGPT4, PIERCE2, STMP1, GABARAPL2, PLXNA2, ZNF649, SUPT5H, CLPTM1, IGKV2-30, ITPR1, ZNF540, MTFR1L, XPO1, PSMD10, ALDH1A2, PTP4A3, NOB1, DENND3, NKAP, ARHGEF25, PRKAG3,
SLC10A6, PARP11, SLCO3A1, ANKDD1A, MESD, ELL2, DRC12, ZNF473, C11orf65, ITGAX, PTPN21, CHAT, MERTK, LMF1, NOL12, TRAF5, TCTA, LAMTOR3, PARP6, YIPF2, UPRT, MKS1, RPRM, TSR1, DALRD3,
TBC1D14, SNURF, MARCHF2, CCDC92, CPLX1, IL6ST, BLVRB, STK32C, SERINC5, ACCS, CHMP3, NDUFS2, ZNF737, C15orf62, NEMP2, KYAT3, NMI, CD274, EMILIN2, TLK1, TLNRD1, ARMCX5, RAB11A, TMBIM1, MNMIP1,
KLRD1, WAC, NUDT7, ARMCX2, CRACDL, MRM1, URI1, PTHLH, PUDP, MRPL48, ARRB1, PLEKHJ1, ILKAP, NR3C2, P2RY11, LYSET, BCL2L11, TSNAX, CACYBP, DEDD, DUOX1, PTGER4, IDE, PAQR3, PHAF1,
ZNF784, RRAGD, XRCC1, TBCB, PGM5, PDGFRB, TRMT10B, PIK3C2B, ZNF782, METTL25, MSH2, GEM, ZBTB8A, SSPOP, MRPL35, NLE1, ZNF266, LRRC63, ACTR8, FNTB, ACSF2, C1orf21, POU3F2, NAA10, CHST10,
UBL5, PRR3, IFT81, THAP9, HPRT1, NAT10, NXPH4, HORMAD2, SLC35D4, CD247, RRS1, MED6, CIMIP2C, DDX23, EP400P1, SH3GLB1, PACSIN3, COPS9, LRRC58, TXNIP, ABCC10, HPS6, CREB5, ECSCR, PRXL2B,
HTATSF1, ZNF711, KIFAP3, DRC7, SEC14L5, SLC7A8, PCSK7, PKIG, CNGB1, NDUFB9, INTS15, STAG3, CEP43, WDR11, RFX3, CACNA1H, ZNF416, SLAMF7, EED, ENDOD1, NEK11, CSF2, IREB2, B3GAT3, NIF3L1,
ZNF391, COPG1, SLC44A3, G3BP1, TOLLIP, ALG9, ADPRS, BEST2, SELENBP1, DUSP28, EGR1, HNRNPH2, LAGE3, PLEKHG4, SMIM7, CXCL2, RPL32, FKBP1B, ZNF823, USP15, SOS2, ZNF746, BAK1, CDPF1, MAP3K21,
OSBPL10, ATF7-NPFF, MPG, MYO19, AJUBA, GRK1, XPC, IGLJ2, RIBC2, HSDL2, SGSM3, TP53BP2, FAM218A, MPZL1, ASAH1, KPNA2, HES4, PPP1CC, WNT10A, PMEL, PDLIM4, AP3B1, BCAN, MAP6D1, PFKFB1,
LACTB2, MBLAC1, TMEM256, CPD, SLC7A7, CD72, RPS8, KIF2C, TRIP6, ZNF442, IDH3A, MTIF2, FZD6, FGFR3, FAM229A, ZNF20, NTSR1, ANKRD36, MAP2K5, OTULINL, ZNF524, PSMD9, FAM204A, ZNF66, TUBB4B,
SPACDR, C1orf198, C1orf35, FGF18, UBE2V1, NEMP1, CALY, ZNF436, THUMPD1, DOHH, KBTBD6, AMPD3, BRCC3, GSG1L2, GPHRB, SOHLH2, DMAC2L, WIPF1, ADISSP, CLCF1, MFSD2B, MYH10, ARID1B, ACVR2B, EMC6,
PDE4D, C18orf54, TRIM35, SRRM3, CAMK2N1, EXOSC5, TTC28, DEXI, WIZ, TAS2R14, NTRK2, PHF7, AP4E1, ANKMY1, EPSTI1, RPLP1, CKAP2L, RAD54L2, VANGL2, UBQLN1, POR, PSRC1, IL3RA, PDGFC, ERC1,
OR52K1, POLG2, PPIF, TMED7, TLDC2, GCA, PHLPP2, NUSAP1, ZNF718, HSDL1, TMEM185B, ZNF37A, RHOBTB1, UBE2M, PRR11, AP4B1, MTDH, INA, RNF149, DLL1, SYNGR2, SLC35E2A, IFT80, CRELD1, L3HYPDH,
CDKL5, KCNAB2, HMX3, RFFL, CCSER2, UQCC1, RD3, DNASE2, MTHFSD, NREP, MSANTD1, TAF15, GPR17, ZNF678, CPT1A, TAF1D, ABHD18, CACNA1G, PDCD5, TAMALIN, DEPDC7, FASTK, KLC1, STK3, RAPGEF3,
ABHD1, STAMBP, ING3, VAMP1, CHRM3, NMU, WASHC5, ODR4, ETFDH, CEP85, SIX5, STAT2, IGHMBP2, TPT1, SS18, PILRA, CRLF1, CLDN6, FLI1, ENKUR, KIF23, BLK, GPR84, CAPN10, GRWD1,
CUL4B, SSBP3, LRRC47, CHCHD5, CEP112, MED12L, KCNE2, VPS4B, ARL15, LRP4, NRDC, SRSF8, NEDD8, PSAT1, SDHD, KCTD17, KLHL27, SEC31A, POLDIP3, TST, OR10T2, USP22, GTF3C1, ITPRIPL1, DBF4B,
PEAK1, NDUFB3, ZFAND4, TBX1, METAP2, ACSL3, VCPIP1, PNMA8B, PC, C20orf204, TBL2, CFAP92, RBM12, SLC18A2, KHDC1, ZNF771, FLYWCH2, ADAP2, NMNAT1, SHC1, KCTD14, DUS2, OAZ3, ZNF101, CD36,
GCLM, DNAJC11, DGKD, SLC35G2, ZNF583, RBM43, SHISA8, CRIP2, TRERF1, CCNF, UBQLN4, PABPN1L, HIGD2B, GTPBP10, EFHB, ADD1, PRKRIP1, AKR1B1, MTERF1, ZNF254, EPC1, MYL6, PHF23, BLCAP, TNNC2,
ZBTB18, OAZ2, SPNS1, LMNTD2, DDX1, GOLGA8B, ELAVL1, STX5, POLR3GL, CNKSR2, SLC36A1, ITIH3, ARPC3, TMEM238, USP4, PDE3A, NOAZFP, LRP8, LAD1, CPSF3, EHMT2, PRKCSH, RCC2, ZBTB37, TERT,
CC2D1A, ARFIP1, SUCLG1, JOSD2, ZMIZ2, NAPEPLD, SCAMP5, TMEM203, ZNF440, IFT140, PAIP1, ARHGAP32, DFFA, COPS2, UGCG, ZDHHC1, MAFK, RHEBL1, PDF, KRT36, RMDN1, NR2E1, SLC27A5, DNAAF6, GPR55,
UPK3A, SNUPN, KCNS1, AMER1, SLC46A3, TMEM37, CBLN2, TSEN15, ZMIZ1, ATP6V1F, TRAJ10, AIMP1, BATF3, ALG10B, APLN, ABHD16A, RLIM, VSIG2, CCT4, MIPEP, VIPR1, MSH5, STX2, OLFM2, PGAM2,
OXSR1, LIMA1, ERBB3, P2RY8, TNS3, LARGE2, KBTBD2, CAMK2D, CPAP, ANGPTL6, CORIN, SCO2, SFI1, UTP18, STK32B, AJAP1, PJVK, CCNY, HOXA10, NSMF, HSD17B4, CPTP, PKN1, FANCG, RELL1,
AKAP17A, ZMYND19, LSP1, UTP11, GDI1, HELZ, EIF2AK1, HOOK2, USF1, ADAMTS7, SCAF8, CRHR2, PABPC1, SETDB2, PPP1R12A, ADORA3, KL, TMEM116, TRIM15, SNAPC4, SLC35E2B, BBS2, TMEM239, ADORA2A, PLTP,
SHMT2, AZI2, HTR7, NVL, CBX5, BTLA, ZNF146, CA14, SLC30A5, NUDCD1, GPD1L, TRABD2A, ZNF708, GNAO1, S1PR2, ATP2B3, NUP88, HAPSTR1, SEC61G, TTI2, NRXN1, CSNK1D, NUDT3, NTNG2, ESYT3,
LYRM9, NUP93, NOA1, ADAM28, H2AC18, NUP54, XIRP2, NXN, CAMKMT, MEIS3, FCMR, RNF7, ADCK1, PPP1R15B, BAG4, PRAME, EMC4, FPR1, FEN1, COL7A1, MYH7B, RASD1, VPS26B, NAA50, DRAM1,
DPEP2, CTBS, LAMA5, FOSB, RHBDL1, LONP2, SLC25A15, FLAD1, MED4, PPP2R5E, TSPYL2, ANKFY1, CREB3L3, CDC73, PPAT, RGS22, DAPP1, IGLV3-16, PTPN23, TSLIG1, GPR63, SHD, NAT9, AHCYL1, XBP1,
MOB2, PLEKHG1, ATP2A3, ITGA4, CENPK, ITGA1, EME1, MRPL12, BRCA1, SHC3, CD63, TSEN54, SMNDC1, SMIM15, GTF2H2C, SLC25A38, TMEM87A, RAB7B, MT-ND5, CIB1, EIF3K, ESPNL, ULK1, IQUB, WDR44,
TSPAN14, ZNF770, DET1, GLOD4, ZNF699, DENND6A, ETFB, CTSZ, ADK, SLC9A9, AGO4, RIPK1, L2HGDH, ARHGEF2, RAB33B, TARBP2, NEUROG3, BUD13, TBC1D22B, CANX, SMPD3, DDX27, CXCL16, ISCU, CCNA2
